Histophilus somni 2336: curated Gene Ontology annotations
Source: UniProt-GOA
Evidence codes: EXP inferred from experiment; IDA direct assay; ISS sequence or structural similarity

AMPylase activity (molecular function, GO:0070733)
- ibpA (Protein adenylyltransferase and cysteine protease IbpA): enables, IDA PMID:19362538; enables, IDA PMID:20622875

transaldolase activity (molecular function, GO:0004801)
- tal (Transaldolase): enables, ISS

negative regulation of GTPase activity (biological process, GO:0034260)
- ibpA: involved in, IDA PMID:19362538; involved in, IDA PMID:20622875

protein adenylylation (biological process, GO:0018117)
- ibpA: involved in, IDA PMID:20622875

protein modification process (biological process, GO:0036211)
- ibpA: involved in, IDA PMID:19362538

symbiont-mediated suppression of host immunoglobulin-mediated immune response (biological process, GO:0141140)
- ibpA: involved in, EXP PMID:16169703
